extracellularly glutamate-gated ion channel activity
Canis lupus familiaris, Gene Ontology annotations

Enables the transmembrane transfer of an ion by a channel that opens when glutamate is bound by the channel complex or one of its constituent parts on the extracellular side of the plasma membrane.

Identifier: GO:0005234
Synonyms: extracellular-glutamate-gated ion channel activity
Parent terms: is a excitatory extracellular ligand-gated monoatomic ion channel activity
Aspect: molecular function
Evidence codes: IEA electronic annotation

Genes annotated directly (1):
- GRIK2 (glutamate ionotropic receptor kainate type subunit 2): enables, IEA
